Organism: Canis lupus familiaris
Source: Gene Ontology annotations
Aspect: biological process
Evidence codes: IEA electronic annotation

Genes annotated directly (1):
- HAAO (3-hydroxyanthranilate 3,4-dioxygenase): involved in, IEA

Further genes annotated to more specific terms (3):
- KMO (kynurenine 3-monooxygenase)
- QPRT
- KYNU (kynureninase)

GO term: quinolinate metabolic process
The chemical reactions and pathways involving quinolinate, the anion of quinolinic acid, also known as 2,3-pyridinedicarboxylic acid.
Identifier: GO:0046874
Synonyms: quinolinate metabolism
Parent terms: is a dicarboxylic acid metabolic process; is a pyridine-containing compound metabolic process
Child terms with annotated genes: quinolinate biosynthetic process (3); quinolinate catabolic process (1)
